Structure: accessory olfactory bulb glomerular layer
Species: Mus musculus
Database: Alliance of Genome Resources curated wild-type expression
Identifier: EMAPA:35108
Parent terms: part of accessory olfactory bulb
Aspect: anatomical structure

Genes expressed here (11):
- Casp3 (caspase 3): (TS28, immunohistochemistry) PMID:19519663
- Cdh13 (cadherin 13): (TS27, RNA in situ) PMID:17278136; (TS28, RNA in situ) PMID:17278136
- Cdh2 (cadherin 2): (TS28, RNA in situ) PMID:17278136; (TS27, RNA in situ) PMID:17278136
- Cdh4 (cadherin 4): (TS28, RNA in situ) PMID:17278136; (TS27, RNA in situ) PMID:17278136
- Cdh8 (cadherin 8): (TS27, RNA in situ) PMID:17278136; (TS28, RNA in situ) PMID:17278136
- Fpr-rs3 (formyl peptide receptor, related sequence 3): (TS28, immunohistochemistry) PMID:23664818; (TS28, knock-in reporter) PMID:36383665
- Gnao1 (guanine nucleotide binding protein, alpha O): (TS28, immunohistochemistry) PMID:19519663
- Gprin1 (G protein-regulated inducer of neurite outgrowth 1): (TS28, RNA in situ) PMID:18729205; (TS28, immunohistochemistry) PMID:18729205
- Kirrel2 (kirre like nephrin family adhesion molecule 2): (TS28, immunohistochemistry) PMID:19519663
- Rack1 (receptor for activated C kinase 1): (TS26, RNA in situ) PMID:16414032
- Serpine2 (serine (or cysteine) peptidase inhibitor, clade E, member 2): (TS28, immunohistochemistry) PMID:8306878
